Phenotype: resistance to chemicals: decreased (acetic acid, pH 4.3))
Species: Saccharomyces cerevisiae S288C
Database: Saccharomyces Genome Database phenotype annotations
Parent terms: is a resistance to chemicals: decreased

Genes whose perturbation gives this phenotype (215):
- AIM22: null, systematic mutation set PMID:16911514
- ALF1: null, systematic mutation set PMID:16911514
- ANP1 (Anp1p): null, systematic mutation set PMID:16911514
- ARL1: null, systematic mutation set PMID:16911514
- ARO1: null, systematic mutation set PMID:16911514
- ARO2 (bifunctional chorismate synthase/riboflavin reductase): null, systematic mutation set PMID:16911514
- ASC1: null, systematic mutation set PMID:16911514
- ATG14: null, systematic mutation set PMID:16911514
- ATG17: null, systematic mutation set PMID:16911514
- ATP2: null, systematic mutation set PMID:16911514
- BAP2: null, systematic mutation set PMID:16911514
- BEM2: null, systematic mutation set PMID:16911514
- BEM4: null, systematic mutation set PMID:16911514
- BRP1: null, systematic mutation set PMID:16911514
- BSD2: null, systematic mutation set PMID:16911514
- BST1: null, systematic mutation set PMID:16911514
- BUD16: null, systematic mutation set PMID:16911514
- BUD23: null, systematic mutation set PMID:16911514
- BUD25 (Bud25p): null, systematic mutation set PMID:16911514
- BUD32: null, systematic mutation set PMID:16911514
- BUD7: null, systematic mutation set PMID:16911514
- CAX4: null, systematic mutation set PMID:16911514
- CCR4: null, systematic mutation set PMID:16911514
- CCS1: null, systematic mutation set PMID:16911514
- CDC40: null, systematic mutation set PMID:16911514
- CDC73: null, systematic mutation set PMID:16911514
- CHC1: null, systematic mutation set PMID:16911514
- CLC1: null, systematic mutation set PMID:16911514
- CSF1: null, systematic mutation set PMID:16911514
- CTK1: null, systematic mutation set PMID:16911514
- CTK3: null, systematic mutation set PMID:16911514
- DAL81: null, systematic mutation set PMID:16911514
- DEF1: null, systematic mutation set PMID:16911514
- DRS2: null, systematic mutation set PMID:16911514
- EAF1: null, systematic mutation set PMID:16911514
- EAF5: null, systematic mutation set PMID:16911514
- ECM30: null, systematic mutation set PMID:16911514
- ELO2: null, systematic mutation set PMID:16911514
- ELO3: null, systematic mutation set PMID:16911514
- ERG2: null, systematic mutation set PMID:16911514
- ERG24: null, systematic mutation set PMID:16911514
- ERG28 (Erg28p): null, systematic mutation set PMID:16911514
- ERG3: null, systematic mutation set PMID:16911514
- ERG4: null, systematic mutation set PMID:16911514
- ERG5: null, systematic mutation set PMID:16911514
- ERG6: null, systematic mutation set PMID:16911514
- ERV14: null, systematic mutation set PMID:16911514
- ETR1: null, systematic mutation set PMID:16911514
- FKS1: null, systematic mutation set PMID:16911514
- FUM1: null, systematic mutation set PMID:16911514
- FUR4: null, systematic mutation set PMID:16911514
- GAL11: null, systematic mutation set PMID:16911514
- GAS1: null, systematic mutation set PMID:16911514
- GCV3: null, systematic mutation set PMID:16911514
- GET3: null, systematic mutation set PMID:16911514
- GLY1: null, systematic mutation set PMID:16911514
- GND1: null, systematic mutation set PMID:16911514
- GON7: null, systematic mutation set PMID:16911514
- GTR2: null, systematic mutation set PMID:16911514
- GUP1: null, systematic mutation set PMID:16911514
- HFA1: null, systematic mutation set PMID:16911514
- HFI1: null, systematic mutation set PMID:16911514
- HHY1: null, systematic mutation set PMID:16911514
- HOC1: null, systematic mutation set PMID:16911514
- HOF1: null, systematic mutation set PMID:16911514
- HOS2: null, systematic mutation set PMID:16911514
- HTD2: null, systematic mutation set PMID:16911514
- HTL1: null, systematic mutation set PMID:16911514
- HTZ1: null, systematic mutation set PMID:16911514
- ICS3 (Ics3p): null, systematic mutation set PMID:16911514
- ILV1: null, systematic mutation set PMID:16911514
- IRA2 (Ras GTPase activating protein IRA2): null, systematic mutation set PMID:16911514
- ISA1: null, systematic mutation set PMID:16911514
- KCS1 (inositol polyphosphate kinase KCS1): null, systematic mutation set PMID:16911514
- LDB19: null, systematic mutation set PMID:16911514
- LEA1: null, systematic mutation set PMID:16911514
- LEM3: null, systematic mutation set PMID:16911514
- LEU3: null, systematic mutation set PMID:16911514
- LHS1: null, systematic mutation set PMID:16911514
- LIP5: null, systematic mutation set PMID:16911514
- LOA1: null, systematic mutation set PMID:16911514
- LPD1: null, systematic mutation set PMID:16911514
- LSM1: null, systematic mutation set PMID:16911514
- LSM6: null, systematic mutation set PMID:16911514
- LST4: null, systematic mutation set PMID:16911514
- MCK1: null, systematic mutation set PMID:16911514
- MDJ1: null, systematic mutation set PMID:16911514
- MDM20: null, systematic mutation set PMID:16911514
- MEH1: null, systematic mutation set PMID:16911514
- MIG1: null, systematic mutation set PMID:16911514
- MIT1: null, systematic mutation set PMID:16911514
- MNN11: null, systematic mutation set PMID:16911514
- MRF1 (Mrf1p): null, systematic mutation set PMID:16911514
- MTQ2: null, systematic mutation set PMID:16911514
- NFU1: null, systematic mutation set PMID:16911514
- NPL3: null, systematic mutation set PMID:16911514
- NUP170: null, systematic mutation set PMID:16911514
- OAR1: null, systematic mutation set PMID:16911514
- OCH1: null, systematic mutation set PMID:16911514
- OPI7: null, systematic mutation set PMID:16911514
- OST4 (olichyl-diphosphooligosaccharide--protein glycotransferase OST4): null, systematic mutation set PMID:16911514
- PAF1: null, systematic mutation set PMID:16911514
- PAR32: null, systematic mutation set PMID:16911514
- PDB1: null, systematic mutation set PMID:16911514
- PDX3: null, systematic mutation set PMID:16911514
- PEP3 (tethering complex subunit PEP3): null, systematic mutation set PMID:16911514
- PEP5 (tethering complex subunit PEP5): null, systematic mutation set PMID:16911514
- PEP7 (phosphatidylinositol-3-phosphate binding protein): null, systematic mutation set PMID:16911514
- PFK1: null, systematic mutation set PMID:16911514
- PFK2: null, systematic mutation set PMID:16911514
- PGD1: null, systematic mutation set PMID:16911514
- PMP2: null, systematic mutation set PMID:16911514
- POC4: null, systematic mutation set PMID:16911514
- POP2: null, systematic mutation set PMID:16911514
- POS5: null, systematic mutation set PMID:16911514
- PPT2: null, systematic mutation set PMID:16911514
- PRO2: null, systematic mutation set PMID:16911514
- PRS3: null, systematic mutation set PMID:16911514
- PSG1: null, systematic mutation set PMID:16911514
- PTC6: null, systematic mutation set PMID:16911514
- REF2: null, systematic mutation set PMID:16911514
- RGP1: null, systematic mutation set PMID:16911514
- RIB4: null, systematic mutation set PMID:16911514
- RIC1 (Ric1p): null, systematic mutation set PMID:16911514
- RNR1: null, systematic mutation set PMID:16911514
- RNY1: null, systematic mutation set PMID:16911514
- ROX3: null, systematic mutation set PMID:16911514
- RPB4: null, systematic mutation set PMID:16911514
- RPB9: null, systematic mutation set PMID:16911514
- RPE1: null, systematic mutation set PMID:16911514
- RPL1B: null, systematic mutation set PMID:16911514
- RPL21A: null, systematic mutation set PMID:16911514
- RPL34B: null, systematic mutation set PMID:16911514
- RPP1A: null, systematic mutation set PMID:16911514
- RRN10: null, systematic mutation set PMID:16911514
- RRP6: null, systematic mutation set PMID:16911514
- SAC1: null, systematic mutation set PMID:16911514
- SCJ1: null, systematic mutation set PMID:16911514
- SHE4: null, systematic mutation set PMID:16911514
- SHP1: null, systematic mutation set PMID:16911514
- SIW14: null, systematic mutation set PMID:16911514
- SKY1: null, systematic mutation set PMID:16911514
- SMI1: null, systematic mutation set PMID:16911514
- SNF12: null, systematic mutation set PMID:16911514
- SNF5: null, systematic mutation set PMID:16911514
- SNF6 (Snf6p): null, systematic mutation set PMID:16911514
- SNF7: null, systematic mutation set PMID:16911514
- SNT1 (Snt1p): null, systematic mutation set PMID:16911514
- SPO21: null, systematic mutation set PMID:16911514
- SPT10: null, systematic mutation set PMID:16911514
- SPT4: null, systematic mutation set PMID:16911514
- SRV2: null, systematic mutation set PMID:16911514
- SSO2: null, systematic mutation set PMID:16911514
- STO1: null, systematic mutation set PMID:16911514
- SUB1: null, systematic mutation set PMID:16911514
- SUR1: null, systematic mutation set PMID:16911514
- SWI3: null, systematic mutation set PMID:16911514
- SWI6: null, systematic mutation set PMID:16911514
- THP1: null, systematic mutation set PMID:16911514
- TIF3 (Tif3p): null, systematic mutation set PMID:16911514
- TPD3: null, systematic mutation set PMID:16911514
- TPO3: null, systematic mutation set PMID:16911514
- TPS1: null, systematic mutation set PMID:16911514
- TPS2: null, systematic mutation set PMID:16911514
- TRK1: null, systematic mutation set PMID:16911514
- TRP1: null, systematic mutation set PMID:16911514
- TRP5: null, systematic mutation set PMID:16911514
- TYR1: null, systematic mutation set PMID:16911514
- UAF30: null, systematic mutation set PMID:16911514
- UBP15: null, systematic mutation set PMID:16911514
- VAN1: null, systematic mutation set PMID:16911514
- VMA11: null, systematic mutation set PMID:16911514
- VMA16: null, systematic mutation set PMID:16911514
- VMA2: null, systematic mutation set PMID:16911514
- VMA21: null, systematic mutation set PMID:16911514
- VMA3: null, systematic mutation set PMID:16911514
- VMA4: null, systematic mutation set PMID:16911514
- VMA5 (H(+)-transporting V1 sector ATPase subunit C): null, systematic mutation set PMID:16911514
- VMA6: null, systematic mutation set PMID:16911514
- VMA7: null, systematic mutation set PMID:16911514
- VPH2: null, systematic mutation set PMID:16911514
- VPS1: null, systematic mutation set PMID:16911514
- VPS15: null, systematic mutation set PMID:16911514
- VPS16: null, systematic mutation set PMID:16911514
- VPS20: null, systematic mutation set PMID:16911514
- VPS25: null, systematic mutation set PMID:16911514
- VPS3: null, systematic mutation set PMID:16911514
- VPS36: null, systematic mutation set PMID:16911514
- VPS45: null, systematic mutation set PMID:16911514
- VPS51: null, systematic mutation set PMID:16911514
- VPS61 (Dubious open reading frame; unlikely to encode a functional protein, based on available experimental and comparative sequence data; not conserved in closely related Saccharomyces species; 4% of ORF overlaps the verified gene RGP1; deletion causes a vacuolar protein sorting defect): null, systematic mutation set PMID:16911514
- VPS63: null, systematic mutation set PMID:16911514
- VPS65: null, systematic mutation set PMID:16911514
- VRP1: null, systematic mutation set PMID:16911514
- YCL002C (uncharacterized protein): null, systematic mutation set PMID:16911514
- YCL007C: null, systematic mutation set PMID:16911514
- YDJ1: null, systematic mutation set PMID:16911514
- YDL118W: null, systematic mutation set PMID:16911514
- YDL172C: null, systematic mutation set PMID:16911514
- YDR008C: null, systematic mutation set PMID:16911514
- YDR417C: null, systematic mutation set PMID:16911514
- YDR433W: null, systematic mutation set PMID:16911514
- YDR442W: null, systematic mutation set PMID:16911514
- YEH2: null, systematic mutation set PMID:16911514
- YGL007C-A: null, systematic mutation set PMID:16911514
- YGL024W: null, systematic mutation set PMID:16911514
- YGL042C: null, systematic mutation set PMID:16911514
- YGL188C-A: null, systematic mutation set PMID:16911514
- YGR064W: null, systematic mutation set PMID:16911514
- YJL120W: null, systematic mutation set PMID:16911514
- YJL175W: null, systematic mutation set PMID:16911514
- YOR331C: null, systematic mutation set PMID:16911514
- YPR123C: null, systematic mutation set PMID:16911514
- YPT6: null, systematic mutation set PMID:16911514
- ZWF1: null, systematic mutation set PMID:16911514
